Organism: Homo sapiens
Source: DisGeNET, all sources
Class: Disease or Syndrome

Score below 0.1, mostly text-mined (8):
F5, ACTA2, MTHFR, PC, PROC, S100A10, EXOSC3, OLIG1

Disease: Neonatal stroke
UMLS: C1299567
